microRNA: rno-miR-330-3p
Species: Rattus norvegicus
Database: miRDB v6.0
Method: targets predicted by MirTarget, scored from 50 to 100; a score above 80 is most likely real

Predicted targets, score 80 to 90 (80):
- Cecr2 (CECR2, histone acetyl-lysine reader)
- Dpysl5 (dihydropyrimidinase-like 5)
- Sele (selectin E)
- Rpl37a (ribosomal protein L37A)
- Bcap29 (B-cell receptor-associated protein 29)
- Gnl1 (G protein nucleolar 1)
- Slc4a10 (solute carrier family 4 member 10)
- Eif2ak3 (eukaryotic translation initiation factor 2 alpha kinase 3)
- Add3 (adducin 3)
- Ptpn4 (protein tyrosine phosphatase, non-receptor type 4)
- Crispld1 (cysteine-rich secretory protein LCCL domain containing 1)
- Hipk1 (homeodomain interacting protein kinase 1)
- Sema3e (semaphorin 3E)
- Stx12 (syntaxin 12)
- Slc26a3 (solute carrier family 26 member 3)
- Mef2a (myocyte enhancer factor 2a)
- Clec9a (C-type lectin domain containing 9A)
- Mthfd2 (methylenetetrahydrofolate dehydrogenase (NADP+ dependent) 2, methenyltetrahydrofolate cyclohydrolase)
- Jade1 (jade family PHD finger 1)
- Tbx22 (T-box transcription factor 22)
- Abhd17c (abhydrolase domain containing 17C, depalmitoylase)
- Cbx2 (chromobox 2)
- Nsmce3 (NSE3 component of SMC5/6 complex)
- Mettl5 (methyltransferase 5, N6-adenosine)
- Idi1 (isopentenyl-diphosphate delta isomerase 1)
- Fbxw4 (F-box and WD repeat domain containing 4)
- Gnao1 (G protein subunit alpha o1)
- Limd1 (LIM domain containing 1)
- Abhd2 (abhydrolase domain containing 2, acylglycerol lipase)
- Crnkl1 (crooked neck pre-mRNA splicing factor 1)
- Lmod1 (leiomodin 1)
- Sumf1 (sulfatase modifying factor 1)
- Fchsd2 (FCH and double SH3 domains 2)
- Sf3b1 (splicing factor 3b, subunit 1)
- Wdr47 (WD repeat domain 47)
- Sin3a (SIN3 transcription regulator family member A)
- Dcaf7 (DDB1 and CUL4 associated factor 7)
- Yipf3 (Yip1 domain family, member 3)
- Fnbp4 (formin binding protein 4)
- Gria3 (glutamate ionotropic receptor AMPA type subunit 3)
- Etnk1 (ethanolamine kinase 1)
- Gopc (golgi associated PDZ and coiled-coil motif containing)
- Mid1ip1 (MID1 interacting protein 1)
- Zmat3 (zinc finger, matrin type 3)
- Pde6a (phosphodiesterase 6A)
- Sptssb (serine palmitoyltransferase, small subunit B)
- Itm2c (integral membrane protein 2C)
- Glrx (glutaredoxin)
- Snap23 (synaptosome associated protein 23)
- Syt5 (synaptotagmin 5)
- Clvs2 (clavesin 2)
- Tgfbr3 (transforming growth factor beta receptor 3)
- Dguok (deoxyguanosine kinase)
- Fam91a1 (family with sequence similarity 91, member A1)
- Pank3 (pantothenate kinase 3)
- Glra2 (glycine receptor, alpha 2)
- Rai2 (retinoic acid induced 2)
- Gphn (gephyrin)
- Elavl1 (ELAV like RNA binding protein 1)
- Iqch (IQ motif containing H)
- Saxo2 (stabilizer of axonemal microtubules 2)
- Maml1 (mastermind-like transcriptional coactivator 1)
- Armcx6 (armadillo repeat containing, X-linked 6)
- Nfasc (neurofascin)
- Pik3ca (phosphatidylinositol-4,5-bisphosphate 3-kinase, catalytic subunit alpha)
- Rbbp5 (RB binding protein 5, histone lysine methyltransferase complex subunit)
- Olig1 (oligodendrocyte transcription factor 1)
- Csnk1g3 (casein kinase 1, gamma 3)
- Cert1 (ceramide transporter 1)
- Ccdc126 (coiled-coil domain containing 126)
- Foxj2 (forkhead box J2)
- Sack1d (scaffolding CK1 anchoring protein D)
- Ppfia1 (PPFI scaffold protein A1)
- Dclre1a (DNA cross-link repair 1A)
- Rhob (ras homolog family member B)
- Hebp2 (heme binding protein 2)
- Arel1 (apoptosis resistant E3 ubiquitin protein ligase 1)
- Luc7l1 (LUC7 pre-mRNA splicing factor like 1)
- Tgm4 (transglutaminase 4)
- Meox2 (mesenchyme homeobox 2)

Predicted targets, score 90 to 100 (30):
Adcyap1r1, Ankrd40, Atoh1, Bcl2l1, Cacnb4, Capza1, Ccnd3, Cmpk1, Dlx1, Frk, Gabra2, Gipc1, Gns, Mllt10, Myf5, Naa50, Pja1, Rnf126, Rock2, Rp1, Septin12, Sestd1, Srsf1, Tbl1xr1, Trappc8,
Utp14a, Wdfy3, Yae1, Zcchc7, Zfp423
